GO term: 2-iminobutanoate/2-iminopropanoate deaminase activity
Species: Xenopus tropicalis
Database: Gene Ontology annotations
Description: Catalyzes the hydrolytic deamination of imine intermediates formed by several types of pyridoxal-5'-phosphate-dependent dehydratases, such as EC 4.3.1.19 and EC 4.3.1.17.
Identifier: GO:0120241
Parent terms: is a deaminase activity
Aspect: molecular function
Evidence codes: IEA electronic annotation

Genes annotated directly (1):
- rida (reactive intermediate imine deaminase A homolog): enables, IEA
